# calmodulin-dependent protein kinase activity

Organism: Danio rerio
Source: FishEnrichr library Phenotype GeneRIF
Set type: genes linked to the term through PubMed papers that mention both

Genes (11):
- slc8a4a (solute carrier family 8 member 4a)
- atp1a2a (ATPase Na+/K+ transporting subunit alpha 2a)
- ppm1f (protein phosphatase, Mg2+/Mn2+ dependent, 1F)
- ctnnb1 (catenin beta 1)
- camk1da (calcium/calmodulin dependent protein kinase IDa)
- 192346
- wnt5b (wingless-type MMTV integration site family, member 5b)
- camk2n1a (calcium/calmodulin dependent protein kinase II inhibitor 1a)
- ntn1a (netrin 1a)
- ppm1e (protein phosphatase, Mg2+/Mn2+ dependent, 1E)
- camk2n2b (calcium/calmodulin dependent protein kinase II inhibitor 2b)
